# oxidized purine DNA binding (GO:0032357)

Organism: Homo sapiens
Source: miEAA, GO Annotations indirect mature

microRNAs (160):
hsa-let-7a-2-3p, hsa-let-7a-3p, hsa-let-7b-3p, hsa-let-7c-3p, hsa-let-7f-1-3p, hsa-let-7f-2-3p, hsa-let-7g-3p, hsa-miR-1-3p, hsa-miR-101-3p, hsa-miR-106a-5p, hsa-miR-106b-3p, hsa-miR-106b-5p, hsa-miR-1178-5p, hsa-miR-1185-1-3p, hsa-miR-1185-2-3p, hsa-miR-1224-3p, hsa-miR-1231, hsa-miR-1234-3p, hsa-miR-1246, hsa-miR-1250-3p, hsa-miR-1260b, hsa-miR-1266-5p, hsa-miR-1303, hsa-miR-1343-3p, hsa-miR-142-5p,
hsa-miR-145-5p, hsa-miR-149-3p, hsa-miR-150-5p, hsa-miR-153-5p, hsa-miR-155-5p, hsa-miR-15a-5p, hsa-miR-15b-5p, hsa-miR-16-5p, hsa-miR-17-5p, hsa-miR-182-5p, hsa-miR-183-5p, hsa-miR-186-3p, hsa-miR-18a-3p, hsa-miR-1913, hsa-miR-192-5p, hsa-miR-193b-3p, hsa-miR-196b-3p, hsa-miR-196b-5p, hsa-miR-20a-5p, hsa-miR-20b-5p, hsa-miR-21-5p, hsa-miR-215-5p, hsa-miR-216b-3p, hsa-miR-23a-5p, hsa-miR-23b-3p,
hsa-miR-23b-5p, hsa-miR-26a-5p, hsa-miR-300, hsa-miR-302a-3p, hsa-miR-302b-3p, hsa-miR-302c-3p, hsa-miR-302d-3p, hsa-miR-302e, hsa-miR-30c-5p, hsa-miR-30e-3p, hsa-miR-3120-5p, hsa-miR-3159, hsa-miR-3163, hsa-miR-3179, hsa-miR-3182, hsa-miR-324-3p, hsa-miR-324-5p, hsa-miR-326, hsa-miR-331-3p, hsa-miR-33a-3p, hsa-miR-345-5p, hsa-miR-3664-3p, hsa-miR-3686, hsa-miR-372-3p, hsa-miR-373-3p,
hsa-miR-381-3p, hsa-miR-383-5p, hsa-miR-409-3p, hsa-miR-4282, hsa-miR-4288, hsa-miR-4318, hsa-miR-4320, hsa-miR-4427, hsa-miR-4475, hsa-miR-4477a, hsa-miR-4518, hsa-miR-4635, hsa-miR-4637, hsa-miR-4659a-3p, hsa-miR-4659b-3p, hsa-miR-4666a-3p, hsa-miR-4680-3p, hsa-miR-4693-5p, hsa-miR-4711-3p, hsa-miR-4728-5p, hsa-miR-4735-5p, hsa-miR-4742-3p, hsa-miR-4743-3p, hsa-miR-4753-3p, hsa-miR-4768-5p,
hsa-miR-4775, hsa-miR-4789-5p, hsa-miR-484, hsa-miR-493-5p, hsa-miR-498-5p, hsa-miR-5092, hsa-miR-511-5p, hsa-miR-5187-3p, hsa-miR-519d-3p, hsa-miR-520a-3p, hsa-miR-520b-3p, hsa-miR-520c-3p, hsa-miR-520d-3p, hsa-miR-520e-3p, hsa-miR-520g-3p, hsa-miR-520h, hsa-miR-526b-3p, hsa-miR-548at-5p, hsa-miR-548m, hsa-miR-548u, hsa-miR-5590-3p, hsa-miR-561-3p, hsa-miR-5694, hsa-miR-590-3p, hsa-miR-592,
hsa-miR-6126, hsa-miR-615-3p, hsa-miR-632, hsa-miR-6742-3p, hsa-miR-6755-3p, hsa-miR-6758-5p, hsa-miR-6783-3p, hsa-miR-6783-5p, hsa-miR-6785-5p, hsa-miR-6787-3p, hsa-miR-6809-3p, hsa-miR-6824-5p, hsa-miR-6825-5p, hsa-miR-6830-3p, hsa-miR-6833-3p, hsa-miR-6844, hsa-miR-6852-5p, hsa-miR-6856-5p, hsa-miR-6864-5p, hsa-miR-6872-3p, hsa-miR-6883-5p, hsa-miR-6888-3p, hsa-miR-7-5p, hsa-miR-7107-5p, hsa-miR-7111-3p,
hsa-miR-7161-5p, hsa-miR-7515, hsa-miR-7849-3p, hsa-miR-8087, hsa-miR-877-3p, hsa-miR-892a, hsa-miR-92b-3p, hsa-miR-93-5p, hsa-miR-939-3p, hsa-miR-98-3p
